Organism: Mus musculus
Source: Gene Ontology annotations
Aspect: biological process
Evidence codes: IMP mutant phenotype; ISO sequence orthology; ISS sequence or structural similarity

Genes annotated directly (2):
- Ptprj (protein tyrosine phosphatase receptor type J): involved in, IMP PMID:26063811
- Acp4 (acid phosphatase 4): involved in, ISS; ISO

GO term: peptidyl-tyrosine dephosphorylation involved in inactivation of protein kinase activity
Any peptidyl-tyrosine dephosphorylation that is involved in inactivation of protein kinase activity.
Identifier: GO:1990264
Parent terms: is a peptidyl-tyrosine dephosphorylation; part of negative regulation of protein kinase activity
